Disease: pityriasis rubra pilaris
Species: Homo sapiens
Database: Rat Genome Database disease ontology annotations
Description: A skin disease that is characterized by hyperkeratotic follicular papules coalescing into orange-red scaly plaques, islands of sparing, and palmoplantar keratoderma.
Identifier: DOID:9212
Synonyms: Devergie's disease; PRP
Parent terms: is a Pityriasis
Child terms with annotated genes: Familial Pityriasis Rubra Pilaris (1)
Evidence codes: EXP inferred from experiment; IAGP association of genotype and phenotype; ISS sequence or structural similarity

Genes annotated directly (1):
- CARD14 (caspase recruitment domain family member 14): EXP from CTD; IAGP from OMIM; IAGP from ClinVar PMID:16199547; 14 more
